Organism: Homo sapiens
Source: Enrichr library PFOCR Pathways 2023
Set type: genes read from a pathway figure of a published paper
Resource: https://pfocr.wikipathways.org/

Genes (12):
APC, FOXA1, GLI1, GSK3B, MTOR, MYC, PTEN, SMAD2, SMAD4, SMO, SUFU, TLR4

Gene set: PMC7743012 F4
Study: PMC7743012
